Organism: Homo sapiens
Source: ChEA3 tissue library, lymphatic
Content: genes co-expressed with the factor in samples of this tissue

Co-expressed genes (300):
CLDN23, SCX, HSPB1, RP11-216L13.21, CA5A, IGHE, TAL2, CYP4F12, RP11-157L3.9, PAEP, CAMSAP3, TAT, CHST8, HSPA7, HGD, SLC17A9, GREM2, IER5, SPDYC, HPD, HSPD1P18, USH1C, MTCYBP21, KCNK9, CPLX2,
LYPD1, HSPA6, RP11-132A1.6, RGS12, RP5-966M1.6, ACMSD, DNAJA4, DOK4, ASL, APOC4, C8orf82, TGM3, IL31, SMOC1, RIDA, PROC, MUC13, GPT2, ITIH4, HPN, ADSS1, MST1, CTB-96E2.2, RP11-959F10.6, FAM20C,
SERPINA4, ABCC2, TRIM55, PCK1, DNER, HNF1A, VTN, PAH, FGB, PRSS56, TAFA5, CPS1, RP11-618I10.2, NGEF, REEP6, SLC16A14, RBP4, TGFBR3L, SLC67A1, CCDC177, C8G, SALL1, TF, ANGPTL3, GPT,
C4BPB, F5, PEPD, C5, GRAMD4, KLKB1, GCKR, RP11-618I10.1, ATOH7, GAMT, PON1, DECR2, APOC1, UGT2B4, UGT2A3, TMT1B, CTH, DCDC2, QTRT1, PRKACA, BDKRB1, APCS, CHRD, ITIH2, APOB,
IDUA, ASGR1, CCND2P1, SP5, PLA2G12B, SDC1, F7, SLC67A1-AS, AMDHD1, SLC33A2, SLCO1B1, FOXA3, GALNT9, APOE, MLXIPL, CLRN3, RHOB, MMP15, CLDN14, C2orf72, SDCBP2, FGFR4, CYP2C18, NOL3, DNAJB2,
FAM174C, SHROOM1, RP11-740C1.2, ASPSCR1, MST1L, FNDC4, KYAT1, OR10J6P, FMO3, CYP4F11, AC005077.14, POR, METRN, TMEM176A, MGST1, HSPA1A, GCNT1P4, NRTN, SLC25A42, MTND6P21, ASS1, GLI4, FOXA2, CYP4F2, ACTRT3,
AC009963.3, PAK3, ADH1C, FBXL21P, CPB2, STARD10, ASPG, RAB17, PLXNB1, HSPA1B, SLC25A15, MTG2, ABCC6, FBXL6, DACT2, CRCP, C4BPA, CYP4F3, MPST, GC, APOA2, GS1-21A4.2, RP13-347D8.1, PCSK1, ZNF579,
RP11-368M16.9, PON3, ARSL, PRELID3BP11, APOC4-APOC2, DHTKD1, A1CF, SDS, ENTPD8, RP11-545J16.1, MTND4P19, UBALD1, PDE1C, TMEM184A, KAAG1, C6, PLIN5, HSF4, SLC1A2, SLC12A7, MOGAT1, SLC28A1, RANBP10, GRB14, TECR,
MRPL41, HABP2, ANTKMT, HGH1, OAT, WDR13, FGL1, OXER1, PPP1R16A, BAAT, TPSP2, F2, CBX3P4, TTPA, C11orf24, POLR2C, AGXT, SLC66A2, NAPRT, MSRB1, CYP2C8, CPXM1, ECI1, PIGQ, ABCG5,
AC007325.4, AGT, RP11-811I15.1, FGA, ADH4, SPR, STAP2, TFR2, GPRC5C, GOLT1A, ZNF703, PRODH2, DNAJC22, C4B, ASPHD1, DEFB1, GNPTG, TM4SF4, SLC27A5, MAFA, CYBA, GJB1, MTTP, MROH6, SHARPIN,
ITIH3, KRTAP5-6, ERLN, F10, ZFTRAF1, APOC2, RDH5, CTD-2547E10.3, ALOXE3, AMBP, MCRIP2, LCN1, RND1, SERPINA10, UCN, RTKN, RP11-400G3.5, OPN3, C2, F11, APOC3, INF2, TMEM151A, CHRDL2, LRP5L,
ZNHIT1, ZNF444, IFNNP, SLC7A2, ITIH1, SLC13A3, RAP2CP1, CES2, UNC5D, GFUS, PKLR, ASGR2, TMEM161A, IER5L, ECHDC2, CHCHD10, ARID3C, HSD3B7, MASP1, AADAC, LBP, HPX, ARG1, C4A, CBX8

Transcription factor: HES5 (hes family bHLH transcription factor 5)
